Organism: Homo sapiens
Source: Harmonizome dataset WikiPathways Pathways 2014
Set type: pathway

Genes (33):
- HRH1 (histamine receptor H1)
- CHRM1 (cholinergic receptor muscarinic 1)
- ADRA1B (adrenoceptor alpha 1B)
- HTR2C (5-hydroxytryptamine receptor 2C)
- HTR1B (5-hydroxytryptamine receptor 1B)
- ADRA2B (adrenoceptor alpha 2B)
- DRD3 (dopamine receptor D3)
- HTR7 (5-hydroxytryptamine receptor 7)
- CHRM3 (cholinergic receptor muscarinic 3)
- ADRA2C (adrenoceptor alpha 2C)
- DRD1 (dopamine receptor D1)
- ADRA1A (adrenoceptor alpha 1A)
- CHRM5 (cholinergic receptor muscarinic 5)
- DRD5 (dopamine receptor D5)
- HTR1E (5-hydroxytryptamine receptor 1E)
- HTR1A (5-hydroxytryptamine receptor 1A)
- DRD2 (dopamine receptor D2)
- HRH2 (histamine receptor H2)
- ADRB2 (adrenoceptor beta 2)
- ADRA2A (adrenoceptor alpha 2A)
- HTR2B (5-hydroxytryptamine receptor 2B)
- ADRB1 (adrenoceptor beta 1)
- HTR4 (5-hydroxytryptamine receptor 4)
- HTR1F (5-hydroxytryptamine receptor 1F)
- HTR2A (5-hydroxytryptamine receptor 2A)
- HTR6 (5-hydroxytryptamine receptor 6)
- DRD4 (dopamine receptor D4)
- ADRB3 (adrenoceptor beta 3)
- HTR1D (5-hydroxytryptamine receptor 1D)
- HTR5A (5-hydroxytryptamine receptor 5A)
- CHRM2 (cholinergic receptor muscarinic 2)
- CHRM4 (cholinergic receptor muscarinic 4)
- ADRA1D (adrenoceptor alpha 1D)

Gene set: Monoamine GPCRs(Homo sapiens)
Link: http://www.wikipathways.org/instance/WP58_r80015
